Cell type: Fibroblast, Endometrium
Species: Homo sapiens
Database: CellMarker 2.0
Cell Ontology: CL:0000057
Papers: Single-cell transcriptomic analysis of eutopic endometrium and ectopic lesions of adenomyosis. Cell & bioscience 2021 (PMID 33685511)
Tissue: Endometrium
Condition: normal

Marker genes (1):
- APOD (apolipoprotein D): experiment (PMID 33685511)
